# hyp7

Organism: Caenorhabditis elegans
Source: WormBase anatomy annotations

Postembryonic large hypodermal syncytium

Genes expressed here (1):
- lon-3 (Cuticle collagen lon-3): WBPaper00005272

Identifier: WBbt:0004632
Parent terms: is a hyp7 precursor cell
